Organism: Homo sapiens
Source: TransmiR v3, literature

Activated microRNAs (19):
- hsa-let-7a: PMID 24172884
- hsa-mir-1-2: PMID 25802280
- hsa-mir-101: PMID 20478051
- hsa-mir-133b: PMID 23451058, 25728837
- hsa-mir-150: LNCaP;C4-2, ChIP; PMID 36410437
- hsa-mir-17: PMID 27501757
- hsa-mir-182: PMID 27109471
- hsa-mir-18a: PMID 27501757
- hsa-mir-19a: PMID 23451058, 27501757
- hsa-mir-19b-1: PMID 27501757
- hsa-mir-20a: PMID 27501757
- hsa-mir-21: PMID 19738047
- hsa-mir-216a: PMID 22392644
- hsa-mir-221: Dermal papilla cells, ChIP; PMID 37496996
- hsa-mir-27a: feedback loop; PMID 23451058
- hsa-mir-4496: C4-2;PC3, ChIP, Luciferase reporter assay; PMID 30177389
- hsa-mir-520f: HepG2;SK-HEP-1, ChIP, Luciferase reporter assay; PMID 30448543
- hsa-mir-539: PMID 27869170
- hsa-mir-92a-1: PMID 27501757

Repressed microRNAs (8):
- hsa-let-7c: PMID 23503464
- hsa-mir-145: PMID 26304926
- hsa-mir-185: HEK-293T, Luciferase reporter assay; PMID 32943729
- hsa-mir-190a: feedback loop; PMID 26314494
- hsa-mir-26a: 22Rv1;LNCaP;HEK-293T, ChIP; PMID 33024029
- hsa-mir-27b: C4-2B, ChIP, Luciferase reporter assay; PMID 36127329
- hsa-mir-96: HEK-293T, Luciferase reporter assay; PMID 36586536
- hsa-mir-99a: PMID 23503464

microRNAs reported both ways (2):
- hsa-mir-525: T24, ChIP, Luciferase reporter assay; PC3, ChIP, Luciferase reporter assay; PMID 31843555
- hsa-mir-125b-2: PMID 18056640, 23503464, 25728837

Regulated microRNAs, direction not stated (1):
- hsa-mir-32: PMID 28598253

Transcription factor: AR (androgen receptor)
